Organism: Homo sapiens
Source: CellMarker 2.0
Tissue: Kidney
Condition: normal

Marker genes (4):
- BGN (biglycan): review (PMID 34843404)
- CD9 (CD9 molecule): review (PMID 34843404)
- NR2F2 (nuclear receptor subfamily 2 group F member 2): review (PMID 34843404)
- PLVAP (plasmalemma vesicle associated protein): review (PMID 34843404)

Cell type: Venule endothelial cell, Kidney
Papers: How Many Cell Types Are in the Kidney and What Do They Do. Annual review of physiology 2021 (PMID 34843404)
